Organism: Homo sapiens
Source: CellMarker 2.0
Tissue: Skin
Condition: normal

Marker genes (2):
- MC: experiment (PMID 33238152)
- MKI67 (marker of proliferation Ki-67): experiment (PMID 33238152)

Cell type: Mitotic cell, Skin
Papers: A Single-Cell Transcriptomic Atlas of Human Skin Aging. Developmental cell 2020 (PMID 33238152)
